microRNA set: Cerebral malaria
Species: Mus musculus
Database: miEAA, MNDR precursor

microRNAs (3):
mmu-let-7i, mmu-mir-150, mmu-mir-27a
